# APOA1

Organism: Homo sapiens
Source: Enrichr library BioPlex 2017
Set type: proteins that physically interact with the named protein or belong to its complex
Resource: http://bioplex.hms.harvard.edu/

Genes (11):
MAPK6 SNX27 GOT1L1 GDPD1 DDX31 UPF3A VCAM1 ALDH2 DDX19B ZNF558 TMEM43
